# acute pyelonephritis

Organism: Rattus norvegicus
Source: Alliance of Genome Resources disease annotations
Evidence codes: IEA electronic annotation

Associated genes (2):
- Cxcr2 (C-X-C motif chemokine receptor 2): implicated via orthology, IEA based on CXCR2 (Hsa)
- Rbp4 (retinol binding protein 4): marker via orthology, IEA based on RBP4 (Hsa)

Identifier: DOID:559
Parent terms: is a pyelonephritis
